# somatostatin receptor activity (GO:0004994)

Organism: Mus musculus
Source: miEAA, GO Annotations indirect mature

microRNAs (7):
- mmu-miR-19b-3p
- mmu-miR-15a-5p
- mmu-miR-335-3p
- mmu-miR-3572-3p
- mmu-miR-362-5p
- mmu-miR-129-5p
- mmu-miR-421-3p
